Klippel Trenaunay syndrome
Homo sapiens, Enrichr library Rare Diseases AutoRIF Gene Lists

Set type: genes associated with a disease
Resource: https://amp.pharm.mssm.edu/geneshot/

Genes (93):
AGGF1 AIDA AKT1 AMH ANG BAD BCR BOLL C2 C3 C5 C6 C7 CAD CAST CHAT CIC CMC1 COL3A1 DAB2 DKK1 DLL4 DNMT3A DPT DSE
EPHB4 ERAS FES FGF8 FLT4 FOXC2 GATA1 GDA GLA GNAQ HDAC9 IGF2 IGF2R INA ING5 ITCH KCNQ1 KRIT1 KY LARS1 LAT LEFTY1 LEFTY2 M6PR MAL
MALL MRAS MSN MTOR NDP NF1 NF2 NODAL NOTCH3 NR2F2 OSCAR PALM PDCD10 PDGFB PIK3CA PITX2 PKD2 POR PTEN PTH PTS RAP1A RASA1 RASA2 RELA
SACS SALL3 SELL SHH SMS SOX18 SRI STAR STS TAT TGFB2 TIMP3 TNFSF12 TPTE TTPA VEGFA VIP VWF
